PD228575
Homo sapiens, Probes & Drugs

Targets (14):
- ALDH1A1 (aldehyde dehydrogenase 1 family member A1): biochemical pActivity 4.6
- HPGD (15-hydroxyprostaglandin dehydrogenase): biochemical pActivity 4.85
- KMT2A (lysine methyltransferase 2A): biochemical pActivity 5.05
- LMNA (lamin A/C): biochemical pActivity 5.0
- MEN1 (menin 1): biochemical pActivity 5.05
- NFKB1 (nuclear factor kappa B subunit 1): biochemical pActivity 5.98
- NFKB2 (nuclear factor kappa B subunit 2): biochemical pActivity 5.98
- NPC1 (NPC intracellular cholesterol transporter 1): biochemical pActivity 5.45
- RAB9A (RAB9A, member RAS oncogene family): biochemical pActivity 6.05
- RELA (RELA proto-oncogene, NF-kB subunit): biochemical pActivity 5.98
- RORC (RAR related orphan receptor C): biochemical pActivity 4.5
- SMN1 (survival of motor neuron 1, telomeric): biochemical pActivity 5.25
- TGR: biochemical pActivity 4.4
- TP53 (tumor protein p53): biochemical pActivity 6.4
